Neuroleptic Malignant Syndrome
Homo sapiens, Harmonizome dataset CTD Gene-Disease Associations

Link: http://ctdbase.org/detail.go?type=disease&acc=MESH:D009459
Set type: disease
Association: gene-disease associations by manual literature curation
Measurement: association by literature curation

Genes (69):
- DRD2 (dopamine receptor D2)
- PRL (prolactin)
- SLC22A2 (solute carrier family 22 member 2)
- KCNH2 (potassium voltage-gated channel subfamily H member 2)
- CYP2D6 (cytochrome P450 family 2 subfamily D member 6 (gene/pseudogene))
- DRD1 (dopamine receptor D1)
- BDNF (brain derived neurotrophic factor)
- CYP3A4 (cytochrome P450 family 3 subfamily A member 4)
- HTR2C (5-hydroxytryptamine receptor 2C)
- HTR2A (5-hydroxytryptamine receptor 2A)
- FOS (Fos proto-oncogene, AP-1 transcription factor subunit)
- GAD1 (glutamate decarboxylase 1)
- ABCB1 (ATP binding cassette subfamily B member 1)
- SLC6A4 (solute carrier family 6 member 4)
- MAPK8 (mitogen-activated protein kinase 8)
- EGR1 (early growth response 1)
- CRH (corticotropin releasing hormone)
- SOD1 (superoxide dismutase 1)
- DRD3 (dopamine receptor D3)
- MAPK1 (mitogen-activated protein kinase 1)
- MAOB (monoamine oxidase B)
- CYP2C19 (cytochrome P450 family 2 subfamily C member 19)
- CTNNB1 (catenin beta 1)
- MAPK3 (mitogen-activated protein kinase 3)
- CASP3 (caspase 3)
- HMGCS1 (3-hydroxy-3-methylglutaryl-CoA synthase 1)
- BCL2 (BCL2 apoptosis regulator)
- CYP1A2 (cytochrome P450 family 1 subfamily A member 2)
- BAX (BCL2 associated X, apoptosis regulator)
- FOSB (FosB proto-oncogene, AP-1 transcription factor subunit)
- INS (insulin)
- GABRA1 (gamma-aminobutyric acid type A receptor subunit alpha1)
- HTR1A (5-hydroxytryptamine receptor 1A)
- GSK3B (glycogen synthase kinase 3 beta)
- ARC (activity regulated cytoskeleton associated protein)
- SLC6A3 (solute carrier family 6 member 3)
- BCHE (butyrylcholinesterase)
- CAT (catalase)
- CAMK2A (calcium/calmodulin dependent protein kinase II alpha)
- CALM2 (calmodulin 2)
- ABCG2 (ATP binding cassette subfamily G member 2 (JR blood group))
- CDK5 (cyclin dependent kinase 5)
- TH (tyrosine hydroxylase)
- TAC1 (tachykinin precursor 1)
- TNF (tumor necrosis factor)
- CAMK4 (calcium/calmodulin dependent protein kinase IV)
- GAD2 (glutamate decarboxylase 2)
- MAPK14 (mitogen-activated protein kinase 14)
- GRIA2 (glutamate ionotropic receptor AMPA type subunit 2)
- AP2B1 (adaptor related protein complex 2 subunit beta 1)
- CYP2C9 (cytochrome P450 family 2 subfamily C member 9)
- CREB1 (cAMP responsive element binding protein 1)
- HOMER1 (homer scaffold protein 1)
- RELN (reelin)
- AKT1 (AKT serine/threonine kinase 1)
- JUNB (JunB proto-oncogene, AP-1 transcription factor subunit)
- PENK (proenkephalin)
- ACHE (acetylcholinesterase (Yt blood group))
- PPP3CA (protein phosphatase 3 catalytic subunit alpha)
- HTR1B (5-hydroxytryptamine receptor 1B)
- NR3C1 (nuclear receptor subfamily 3 group C member 1)
- CYP3A5 (cytochrome P450 family 3 subfamily A member 5)
- DUSP1 (dual specificity phosphatase 1)
- FOSL2 (FOS like 2, AP-1 transcription factor subunit)
- CES1 (carboxylesterase 1)
- NCAN (neurocan)
- CAMKK2 (calcium/calmodulin dependent protein kinase kinase 2)
- RAPGEF4 (Rap guanine nucleotide exchange factor 4)
- GSK3A (glycogen synthase kinase 3 alpha)
